# mitochondrial translational elongation

Organism: Homo sapiens
Source: miEAA, miRPathDB GO Biological process mature

microRNAs (1):
hsa-miR-16-5p
